Junctional Epidermolysis Bullosa
Homo sapiens, DisGeNET, curated associations

UMLS: C0079301
Class: Disease or Syndrome

Associated genes (6):
- LAMA3 (laminin subunit alpha 3): score 0.80; CTD, GENOMICS_ENGLAND; 3 papers
- LAMB3 (laminin subunit beta 3): score 0.80; CTD, GENOMICS_ENGLAND; 1 papers
- LAMC2 (laminin subunit gamma 2): score 0.80; CTD, GENOMICS_ENGLAND; 2 papers
- ITGB4 (integrin subunit beta 4): score 0.57; CTD; 1 papers
- COL17A1 (collagen type XVII alpha 1 chain): score 0.50; GENOMICS_ENGLAND; 2 papers
- ITGA3 (integrin subunit alpha 3): score 0.33; GENOMICS_ENGLAND; 2 papers
